Organism: Caenorhabditis elegans
Source: WormEnrichr library GO Biological Process 2018
Set type: genes annotated to a Gene Ontology biological process

Genes (51):
abi-1, cam-1, ced-10, ceh-10, ceh-14, cfi-1, cfz-2, che-1, cle-1, cnd-1, cwn-1, cwn-2, egl-20, egl-44, egl-46, eor-1, eor-2, epi-1, gpn-1, ham-1, hch-1, hlh-14, hlh-25, hlh-27, hlh-3,
ina-1, kal-1, lim-6, lin-22, lin-44, mec-3, mig-10, mig-2, mig-21, mig-5, mom-2, mom-5, nid-1, pix-1, ptp-3, rac-2, rin-1, sax-3, sem-4, slt-1, ttx-1, unc-39, unc-40, unc-73, vab-8,
wve-1

Gene list: generation of neurons (GO:0048699)
